microRNA set: Transcriptional regulation by small RNAs
Species: Homo sapiens
Database: miEAA, miRPathDB Reactome mature

microRNAs (54):
hsa-miR-6793-5p, hsa-miR-4507, hsa-miR-3940-5p, hsa-miR-760, hsa-miR-6766-5p, hsa-miR-363-5p, hsa-miR-4312, hsa-miR-5007-5p, hsa-miR-4766-5p, hsa-miR-31-3p, hsa-miR-1180-3p, hsa-miR-1276, hsa-miR-15b-5p, hsa-miR-324-5p, hsa-miR-146a-3p, hsa-miR-6756-5p, hsa-miR-423-3p, hsa-miR-184, hsa-miR-3161, hsa-miR-8057, hsa-miR-186-5p, hsa-miR-6802-5p, hsa-miR-296-3p, hsa-miR-376a-2-5p, hsa-miR-16-5p,
hsa-miR-98-5p, hsa-miR-3935, hsa-miR-6748-5p, hsa-miR-5693, hsa-let-7a-5p, hsa-miR-138-5p, hsa-miR-193b-3p, hsa-miR-1293, hsa-miR-31-5p, hsa-miR-4776-5p, hsa-miR-652-3p, hsa-miR-615-3p, hsa-miR-6508-5p, hsa-miR-4483, hsa-miR-6822-3p, hsa-miR-6750-5p, hsa-miR-629-5p, hsa-miR-34a-5p, hsa-miR-93-5p, hsa-miR-8067, hsa-miR-6125, hsa-miR-328-3p, hsa-miR-6839-3p, hsa-let-7b-5p, hsa-miR-6822-5p,
hsa-miR-744-5p, hsa-miR-5004-3p, hsa-miR-6745, hsa-miR-92b-5p
